Organism: Homo sapiens
Source: miEAA, miRTarBase mature

microRNAs (12):
- hsa-miR-1827
- hsa-miR-2278
- hsa-miR-3612
- hsa-miR-3665
- hsa-miR-4695-5p
- hsa-miR-650
- hsa-miR-6880-5p
- hsa-miR-6894-5p
- hsa-miR-7154-3p
- hsa-miR-765
- hsa-miR-766-5p
- hsa-miR-7847-3p

microRNA set: CLPSL1
